# Recurrent infections

Organism: Homo sapiens
Source: Human Phenotype Ontology gene annotations
Further genes annotated only to more specific terms: 800

Increased susceptibility to infections as manifested by repeated bouts of infection.

Genes with this phenotype in their diseases (282):
- AARS1: Trichothiodystrophy (ORPHA:33364, occasional)
- ABCA12: Lamellar ichthyosis (ORPHA:313, occasional)
- ACP5 (acid phosphatase 5, tartrate resistant): Spondyloenchondrodysplasia (ORPHA:1855, occasional)
- ADA2: deficiency of adenosine deaminase 2 (OMIM:615688, 3/9)
- AKT1: Proteus syndrome (ORPHA:744, occasional)
- ALDH1A2 (aldehyde dehydrogenase 1 family member A2): diaphragmatic hernia 4, with cardiovascular defects (OMIM:620025, 1/3)
- ALG1: ALG1-CDG (ORPHA:79327, occasional)
- ALG13: developmental and epileptic encephalopathy, 36 (OMIM:300884, 1/1)
- ALG3: ALG3-CDG (ORPHA:79321, very frequent)
- ALOX12B: Lamellar ichthyosis (ORPHA:313, occasional)
- ALOXE3: Lamellar ichthyosis (ORPHA:313, occasional)
- ANKRD17: Chopra-Amiel-Gordon syndrome (OMIM:619504, 11/33)
- ANTXR2: hyaline fibromatosis syndrome (OMIM:228600, 17/35)
- ARID1A: intellectual disability, autosomal dominant 14 (OMIM:614607, 3/4); Coffin-Siris syndrome (ORPHA:1465, frequent)
- ARID1B: Coffin-Siris syndrome (ORPHA:1465, frequent)
- ARID2: Coffin-Siris syndrome (ORPHA:1465, frequent)
- ARL2BP: retinitis pigmentosa with or without situs inversus (OMIM:615434, 1/4)
- ARPC1B: platelet abnormalities with eosinophilia and immune-mediated inflammatory disease (OMIM:617718)
- ASPRV1: Lamellar ichthyosis (ORPHA:313, occasional)
- ASXL1: Bohring-Opitz syndrome (ORPHA:97297, frequent); Bohring-Opitz syndrome (OMIM:605039, 4/6)
- ASXL3: Bainbridge-Ropers syndrome (OMIM:615485, 1/3)
- ATP6AP1: immunodeficiency 47 (OMIM:300972, 1/3)
- ATP6AP2: congenital disorder of glycosylation, type IIr (OMIM:301045, 3/3)
- BCL10: immunodeficiency 37 (OMIM:616098, 1/1)
- BCL11B (BCL11 transcription factor B): intellectual developmental disorder with speech delay, dysmorphic facies, and t-cell abnormalities (OMIM:618092, 4/12)
- BLM: Bloom syndrome (ORPHA:125, frequent)
- BLNK: Autosomal non-syndromic agammaglobulinemia (ORPHA:33110, very frequent)
- BRAF: Craniopharyngioma (ORPHA:54595, very rare)
- BTK: Bruton-type agammaglobulinemia (OMIM:300755)
- C1GALT1C1: hemolytic uremic syndrome, atypical, 8, with rhizomelic short stature (OMIM:301110, 1/2)
- C1QA: C1Q deficiency (OMIM:613652)
- C1R: Periodontal Ehlers-Danlos syndrome (ORPHA:75392, frequent); Ehlers-Danlos syndrome, periodontal type 1 (OMIM:130080, occasional)
- C1S: Periodontal Ehlers-Danlos syndrome (ORPHA:75392, frequent)
- CACNA1C: Timothy syndrome (OMIM:601005, 8/17)
- CARD11: BENTA disease (OMIM:616452, 1/1)
- CARS1: Trichothiodystrophy (ORPHA:33364, occasional)
- CAVIN1 (caveolae associated protein 1): congenital generalized lipodystrophy type 4 (OMIM:613327)
- CBLIF: Congenital intrinsic factor deficiency (ORPHA:332, frequent)
- CCDC47: trichohepatoneurodevelopmental syndrome (OMIM:618268, 2/4)
- CCR2: Cystic Disease of Lung (OMIM:219600)
- CCT3: neurodevelopmental disorder with speech or visual impairment and brain hypomyelination (OMIM:621034, 1/1)
- CD247: T-B+NK+ severe combined immunodeficiency due to CD3delta/CD3epsilon/CD3zeta deficiency (ORPHA:169160, very frequent)
- CD27: lymphoproliferative syndrome 2 (OMIM:615122)
- CD3D: T-B+NK+ severe combined immunodeficiency due to CD3delta/CD3epsilon/CD3zeta deficiency (ORPHA:169160, very frequent)
- CD3E: T-B+NK+ severe combined immunodeficiency due to CD3delta/CD3epsilon/CD3zeta deficiency (ORPHA:169160, very frequent)
- CD55 (CD55 molecule (Cromer blood group)): protein-losing enteropathy (OMIM:226300)
- CD70: severe combined immunodeficiency due to CD70 deficiency (OMIM:618261, 2/4)
- CD79A: Autosomal non-syndromic agammaglobulinemia (ORPHA:33110, very frequent)
- CD79B: Autosomal non-syndromic agammaglobulinemia (ORPHA:33110, very frequent)
- CDC42: Takenouchi-Kosaki syndrome (OMIM:616737); Takenouchi-Kosaki syndrome (ORPHA:487796, frequent)
- CDCA7: immunodeficiency-centromeric instability-facial anomalies syndrome 3 (OMIM:616910, 5/5)
- CLEC7A: Chronic mucocutaneous candidiasis (ORPHA:1334, very frequent)
- CLPB: 3-methylglutaconic aciduria, type VIIB (OMIM:616271, 6/19)
- COG1: COG1-congenital disorder of glycosylation (OMIM:611209)
- COG6: COG6-congenital disorder of glycosylation (OMIM:614576, 7/7)
- COG7 (component of oligomeric golgi complex 7): COG7-CDG (ORPHA:79333, very frequent); COG7-congenital disorder of glycosylation (OMIM:608779, 1/2)
- COPZ1: severe congenital neutropenia 12 (OMIM:621439, 1/1)
- CPLX1: developmental and epileptic encephalopathy, 63 (OMIM:617976, 2/3)
- CPSF3: neurodevelopmental disorder with microcephaly, hypotonia, nystagmus, and seizures (OMIM:619876, 4/7)
- CR2: immunodeficiency, common variable, 7 (OMIM:614699)
- CRELD1: Jeffries-Lakhani neurodevelopmental syndrome (OMIM:620771, 1/18)
- CRIPT: Rothmund-Thomson syndrome type 3 (OMIM:615789, 1/2)
- CSF3R: autosomal recessive severe congenital neutropenia due to CSF3R deficiency (OMIM:617014, 4/4)
- CTCF: CTCF-related neurodevelopmental disorder (OMIM:615502, 19/45); CTCF-related neurodevelopmental disorder (ORPHA:363611, frequent)
- CTNNB1: Craniopharyngioma (ORPHA:54595, very rare)
- CYBC1: granulomatous disease, chronic, autosomal recessive, 5 (OMIM:618935)
- CYP4F22 (cytochrome P450 family 4 subfamily F member 22): Lamellar ichthyosis (ORPHA:313, occasional)
- DAND5: visceral heterotaxy 13 (OMIM:621079, 1/1)
- DBR1: Trichothiodystrophy (ORPHA:33364, occasional)
- DDX6: intellectual developmental disorder with impaired language and dysmorphic facies (OMIM:618653, 1/4)
- DEAF1: intellectual disability, autosomal dominant 24 (OMIM:615828, 4/4); Intellectual disability-epilepsy-extrapyramidal syndrome (ORPHA:468620, frequent)
- DGCR2: velocardiofacial syndrome (OMIM:192430)
- DGCR6: velocardiofacial syndrome (OMIM:192430)
- DGCR8: velocardiofacial syndrome (OMIM:192430)
- DHCR7: Smith-Lemli-Opitz syndrome (ORPHA:818, frequent)
- DIAPH1: Progressive microcephaly-seizures-cortical blindness-developmental delay syndrome (ORPHA:477814, frequent)
- DNAJC21: Shwachman-Diamond syndrome 1 (OMIM:260400); bone marrow failure syndrome 3 (OMIM:617052, 1/4)
- DOHH: neurodevelopmental disorder with microcephaly, cerebral atrophy, and visual impairment (OMIM:620066, 3/5)
- DPF2 (double PHD fingers 2): Coffin-Siris syndrome (ORPHA:1465, frequent)
- DPP9: hatipoglu immunodeficiency syndrome (OMIM:620331, 4/4)
- DRG1 (developmentally regulated GTP binding protein 1): Tan-Almurshedi syndrome (OMIM:620641, 1/2)
- DYRK1A: Intellectual disability syndrome due to a DYRK1A point mutation (ORPHA:464311, occasional); DYRK1A-related intellectual disability syndrome (OMIM:614104, 4/9)
- EBF3: Distal deletion 10q syndrome (ORPHA:96148, frequent)
- EFL1: Shwachman-Diamond syndrome 2 (OMIM:617941, 1/6)
- EHMT1: Kleefstra syndrome 1 (OMIM:610253, 52/56); Kleefstra syndrome due to a point mutation (ORPHA:261652, frequent)
- EIF2AK3: Wolcott-Rallison syndrome (ORPHA:1667, occasional)
- EOMES: Microcephaly-polymicrogyria-corpus callosum agenesis syndrome (ORPHA:171703, frequent)
- EPG5: Vici syndrome (ORPHA:1493, very frequent)
- ERCC2: Trichothiodystrophy (ORPHA:33364, occasional); trichothiodystrophy 1, photosensitive (OMIM:601675)
- ERCC3: Trichothiodystrophy (ORPHA:33364, occasional)
- ESS2: velocardiofacial syndrome (OMIM:192430)
- EXTL3: immunoskeletal dysplasia with neurodevelopmental abnormalities (OMIM:617425, 4/12)
- FADD: FADD-related immunodeficiency (OMIM:613759)
- FAM177A1: neurodevelopmental disorder with white matter abnormalities and gait disturbance (OMIM:621152, 1/8)
- FBXL4: mitochondrial DNA depletion syndrome 13 (OMIM:615471, 10/37)
- FBXO11: intellectual developmental disorder with dysmorphic facies and behavioral abnormalities (OMIM:618089, 6/20)
- FLNA: Neuronal intestinal pseudoobstruction (ORPHA:99811, very frequent); heterotopia, periventricular, X-linked dominant (OMIM:300049, 1/1)
- FOXN1: T-cell immunodeficiency with thymic aplasia (ORPHA:83471, very frequent)
- FOXP3: Immune dysregulation-polyendocrinopathy-enteropathy-X-linked syndrome (ORPHA:37042, occasional)
- GALC: Infantile Krabbe disease (ORPHA:206436, occasional)
- GIMAP5: portal hypertension, noncirrhotic, 2 (OMIM:619463, 1/9)
- GINS1: combined immunodeficiency due to GINS1 deficiency (OMIM:617827, 5/5)
- GINS3: Meier-Gorlin syndrome 9 (OMIM:621512, 5/7)
- GLIS3: neonatal diabetes mellitus with congenital hypothyroidism (OMIM:610199, occasional)
- GON4L: Li-Takada-Miyake syndrome (OMIM:621212, 1/1)
- GOT2: developmental and epileptic encephalopathy, 82 (OMIM:618721, 4/4)
- GRIA3 (glutamate ionotropic receptor AMPA type subunit 3): X-linked intellectual disability due to GRIA3 mutations (ORPHA:364028, occasional)
- GRM7: neurodevelopmental disorder with seizures, hypotonia, and brain imaging abnormalities (OMIM:618922, 6/11)
- GTF2E2: Trichothiodystrophy (ORPHA:33364, occasional)
- GTF2H5: Trichothiodystrophy (ORPHA:33364, occasional); trichothiodystrophy 3, photosensitive (OMIM:616395, 1/1)
- GUK1: mitochondrial DNA depletion syndrome-21 (OMIM:621071, 2/4)
- H4C5 (H4 clustered histone 5): Tessadori-Van Haaften neurodevelopmental syndrome 3 (OMIM:619950, 2/17)
- HBB: Sickle cell anemia (ORPHA:232, very frequent)
- HELLS: immunodeficiency-centromeric instability-facial anomalies syndrome 4 (OMIM:616911, 3/4)
- HLA-DQB1: Bullous pemphigoid (ORPHA:703, very frequent)
- HLA-DRB1: Bullous pemphigoid (ORPHA:703, very frequent)
- IARS1: Growth delay-intellectual disability-hepatopathy syndrome (ORPHA:541423, frequent)
- IFNG (interferon gamma): Idiopathic aplastic anemia (ORPHA:88, occasional)
- IGHG2: Recurrent infections associated with rare immunoglobulin isotypes deficiency (ORPHA:183675, frequent)
- IGHM: Autosomal non-syndromic agammaglobulinemia (ORPHA:33110, very frequent)
- IGKC: Recurrent infections associated with rare immunoglobulin isotypes deficiency (ORPHA:183675, frequent); IMMUNOGLOBULIN KAPPA LIGHT CHAIN DEFICIENCY (OMIM:614102, 1/1)
- IGLL1 (immunoglobulin lambda like polypeptide 1): Autosomal non-syndromic agammaglobulinemia (ORPHA:33110, very frequent)
- IKBKB: severe combined immunodeficiency due to IKK2 deficiency (OMIM:615592, 4/4)
- IL12RB1: Mendelian susceptibility to mycobacterial diseases due to complete IL12RB1 deficiency (OMIM:614891)
- IL17F: Chronic mucocutaneous candidiasis (ORPHA:1334, very frequent)
- IL17RA: Chronic mucocutaneous candidiasis (ORPHA:1334, very frequent)
- IL17RC: Chronic mucocutaneous candidiasis (ORPHA:1334, very frequent)
- IL21R: cryptosporidiosis-chronic cholangitis-liver disease syndrome (OMIM:615207, 4/4)
- IL7R: T-B+NK+ severe combined immunodeficiency due to IL-7Ralpha deficiency (ORPHA:169154, very frequent)
- INSR: Donohue syndrome (OMIM:246200); Rabson-Mendenhall syndrome (ORPHA:769, frequent)
- IRF8: Mendelian susceptibility to mycobacterial diseases due to partial IRF8 deficiency (OMIM:614893); immunodeficiency 32B (OMIM:226990)
- ITCH: Syndromic multisystem autoimmune disease due to Itch deficiency (ORPHA:228426, frequent)
- ITGB2: leukocyte adhesion deficiency 1 (OMIM:116920, 1/1)
- ITK: lymphoproliferative syndrome 1 (OMIM:613011, 3/3)
- KDM6A: Kabuki syndrome (ORPHA:2322, frequent); Kabuki syndrome 1 (OMIM:147920, 40/64)
- KMT2B: intellectual developmental disorder, autosomal dominant 68 (OMIM:619934, 1/9)
- KMT2C: Kleefstra syndrome due to a point mutation (ORPHA:261652, frequent)
- KMT2D: Kabuki syndrome (ORPHA:2322, frequent); Kabuki syndrome 1 (OMIM:147920, 40/64)
- KRT14: Autosomal dominant generalized epidermolysis bullosa simplex, severe form (ORPHA:79396, occasional)
- KRT5: Autosomal dominant generalized epidermolysis bullosa simplex, severe form (ORPHA:79396, occasional)
- LAT (linker for activation of T cells): severe combined immunodeficiency due to LAT deficiency (OMIM:617514, 5/5)
- LCP2: immunodeficiency 81 (OMIM:619374, 1/1)
- LIFR: Stüve-Wiedemann syndrome 1 (OMIM:601559, 12/12)
- LIG1: immunodeficiency 96 (OMIM:619774, 5/5)
- LIG3: mitochondrial DNA depletion syndrome 20 (mngie type) (OMIM:619780, 2/7)
- LIPN: Lamellar ichthyosis (ORPHA:313, occasional)
- LMBRD1: methylmalonic aciduria and homocystinuria type cblF (OMIM:277380, 1/12); Methylmalonic acidemia with homocystinuria type cblF (ORPHA:79284, frequent)
- LMNB2: lipodystrophy, partial, acquired, susceptibility to (OMIM:608709)
- LONP1: Pyruvate dehydrogenase E1-alpha deficiency (ORPHA:79243, occasional)
- LRBA: combined immunodeficiency due to LRBA deficiency (OMIM:614700, 1/1)
- LRRC7: autosomal dominant intellectual developmental disorder 77 (OMIM:621415, 1/16)
- LRRC8A: Autosomal non-syndromic agammaglobulinemia (ORPHA:33110, very frequent)
- LYST: Chédiak-Higashi syndrome (ORPHA:167, very frequent); Chediak-Higashi syndrome (OMIM:214500, 6/7)
- MAN2B1: Alpha-mannosidosis, infantile form (ORPHA:309282, very frequent); Alpha-mannosidosis, adult form (ORPHA:309288, frequent)
- MANBA (mannosidase beta): beta-mannosidosis (OMIM:248510)
- MBTPS2: Ichthyosis follicularis-alopecia-photophobia syndrome (ORPHA:2273, frequent)
- MC2R: Familial glucocorticoid deficiency (ORPHA:361, frequent); glucocorticoid deficiency 1 (OMIM:202200)
- MECP2: intellectual developmental disorder, X-linked, syndromic, Lubs type (OMIM:300260, 9/12)
- MED13L (mediator complex subunit 13L): cardiac anomalies - developmental delay - facial dysmorphism syndrome (OMIM:616789)
- MEFV: Sweet syndrome (ORPHA:3243, occasional)
- MGME1: Progressive external ophthalmoplegia-myopathy-emaciation syndrome (ORPHA:352447, frequent); mitochondrial DNA depletion syndrome 11 (OMIM:615084)
- MPLKIP: Trichothiodystrophy (ORPHA:33364, occasional)
- MRAP: Familial glucocorticoid deficiency (ORPHA:361, frequent)
- MTHFD1: combined immunodeficiency and megaloblastic anemia with or without hyperhomocysteinemia (OMIM:617780)
- MVK: hyperimmunoglobulinemia D with periodic fever (OMIM:260920, 13/50); mevalonic aciduria (OMIM:610377, 3/3)
- MYD88: Waldenström macroglobulinemia (ORPHA:33226, occasional)
- MYH11: megacystis-microcolon-intestinal hypoperistalsis syndrome 2 (OMIM:619351, 1/1)
- NAA10 (N-alpha-acetyltransferase 10, NatA catalytic subunit): Ogden syndrome (OMIM:300855)
- NBEA: neurodevelopmental disorder with or without early-onset generalized epilepsy (OMIM:619157, 2/24)
- NCF2: granulomatous disease, chronic, autosomal recessive, cytochrome b-positive, type 2 (OMIM:233710, 2/2)
- NCF4: granulomatous disease, chronic, autosomal recessive, cytochrome b-positive, type 3 (OMIM:613960)
- NCKAP1L: immunodeficiency 72 with autoinflammation (OMIM:618982, 5/5)
- NFKB1: immunodeficiency, common variable, 12 (OMIM:616576)
- NIPAL4: Lamellar ichthyosis (ORPHA:313, occasional)
- NNT: Familial glucocorticoid deficiency (ORPHA:361, frequent)
- NPHS1: congenital nephrotic syndrome, Finnish type (OMIM:256300)
- NRAS: autoimmune lymphoproliferative syndrome type 4 (OMIM:614470, occasional)
- OFD1: Joubert syndrome 10 (OMIM:300804, 9/9)
- ORAI1: combined immunodeficiency due to ORAI1 deficiency (OMIM:612782, 5/6)
- PDHA1: Pyruvate dehydrogenase E1-alpha deficiency (ORPHA:79243, occasional)
- PEPD: prolidase deficiency (OMIM:170100, 4/4)
- PGM3: PGM3-CDG (ORPHA:443811, very frequent)
- PHKA2: Glycogen storage disease due to liver phosphorylase kinase deficiency (ORPHA:264580, occasional)
- PHKB: Glycogen storage disease due to liver and muscle phosphorylase kinase deficiency (ORPHA:79240, occasional)
- PHKG2: Glycogen storage disease due to liver phosphorylase kinase deficiency (ORPHA:264580, occasional)
- PI4K2A: neurodevelopmental disorder with hyperkinetic movements, seizures, and structural brain abnormalities (OMIM:620732, 1/4)
- PIGU: glycosylphosphatidylinositol biosynthesis defect 21 (OMIM:618590, 2/5)
- PIK3CD: Autosomal non-syndromic agammaglobulinemia (ORPHA:33110, very frequent)
- PIK3R1: Autosomal non-syndromic agammaglobulinemia (ORPHA:33110, very frequent); agammaglobulinemia 7, autosomal recessive (OMIM:615214, 1/1)
- PNP: Purine nucleoside phosphorylase deficiency (ORPHA:760, frequent)
- POGZ: intellectual disability-microcephaly-strabismus-behavioral abnormalities syndrome (OMIM:616364, 6/25)
- POLA1: X-linked intellectual disability, van Esch type (OMIM:301030, 1/9)
- POLE: intrauterine growth retardation, metaphyseal dysplasia, adrenal hypoplasia congenita, genital anomalies, and immunodeficiency (OMIM:618336, 10/15)
- PPM1D: intellectual developmental disorder with gastrointestinal difficulties and high pain threshold (OMIM:617450, 5/9)
- PRF1: Idiopathic aplastic anemia (ORPHA:88, occasional)
- PRIM1: primordial dwarfism-immunodeficiency-lipodystrophy syndrome (OMIM:620005, 5/5)
- PRKCD (protein kinase C delta): autoimmune lymphoproliferative syndrome, type III caused by mutation in PRKCD (OMIM:615559, 1/1)
- PRPS1 (phosphoribosyl pyrophosphate synthetase 1): Lethal ataxia with deafness and optic atrophy (ORPHA:1187, very frequent); phosphoribosylpyrophosphate synthetase superactivity (OMIM:300661, 1/1); Arts syndrome (OMIM:301835)
- PSAP: Infantile Krabbe disease (ORPHA:206436, occasional)
- PSMB4: proteasome-associated autoinflammatory syndrome 3 (OMIM:617591)
- PTCRA (pre T cell antigen receptor alpha): immunodeficiency 126, susceptibility to (OMIM:620931, 1/1)
- PTEN: macrocephaly-autism syndrome (OMIM:605309, very rare); Cowden syndrome 1 (OMIM:158350, very rare)
- PTPN6: Sweet syndrome (ORPHA:3243, occasional)
- RASGRP1: immunodeficiency 64 (OMIM:618534, 2/2)
- RBSN: congenital myelofibrosis with anemia, neutropenia, developmental delay, and ocular abnormalities (OMIM:620939, 1/1)
- RECQL: RECON progeroid syndrome (OMIM:620370, 1/3)
- RMRP: cartilage-hair hypoplasia (OMIM:250250, 58/103)
- RNF113A: Trichothiodystrophy (ORPHA:33364, occasional); trichothiodystrophy 5, nonphotosensitive (OMIM:300953, 2/2)
- RPL10: X-linked intellectual disability-cerebellar hypoplasia-spondylo-epiphyseal dysplasia syndrome (ORPHA:459070, occasional); intellectual developmental disorder, X-linked, syndromic 35 (OMIM:300998, 3/3); X-linked microcephaly-growth retardation-prognathism-cryptorchidism syndrome (ORPHA:435938, obligate)
- RPL11: Diamond-Blackfan anemia 7 (OMIM:612562)
- SBDS (SBDS ribosome maturation factor): Idiopathic aplastic anemia (ORPHA:88, occasional); Shwachman-Diamond syndrome 1 (OMIM:260400)
- SDR9C7: Lamellar ichthyosis (ORPHA:313, occasional)
- SEC61A1: hyperuricemic nephropathy, familial juvenile type 4 (OMIM:617056, 2/6)
- SEPSECS: Pontocerebellar hypoplasia type 2 (ORPHA:2524, frequent)
- SERAC1: 3-methylglutaconic aciduria with deafness, encephalopathy, and Leigh-like syndrome (OMIM:614739)
- SETD1A (SET domain containing 1A, histone lysine methyltransferase): neurodevelopmental disorder with speech impairment and dysmorphic facies (OMIM:619056, 7/15)
- SHANK3: Phelan-McDermid syndrome (OMIM:606232, 4/13)
- SIN3A: 15q24 microdeletion syndrome (ORPHA:94065, frequent)
- SKIC2: Trichohepatoenteric syndrome (ORPHA:84064, occasional)
- SKIC3: Trichohepatoenteric syndrome (ORPHA:84064, occasional)
- SLC2A1: Hereditary cryohydrocytosis with reduced stomatin (ORPHA:168577, occasional)
- SLC35A2: SLC35A2-congenital disorder of glycosylation (OMIM:300896)
- SLC35C1: Leukocyte adhesion deficiency type II (ORPHA:99843, very frequent)
- SLC39A8: SLC39A8-CDG (ORPHA:468699, occasional); SLC39A8-CDG (OMIM:616721, 5/8)
- SLC46A1 (solute carrier family 46 member 1): hereditary folate malabsorption (OMIM:229050, 2/2)
- SLF2: Atelis syndrome 1 (OMIM:620184, 2/7)
- SMARCA4: intellectual disability, autosomal dominant 16 (OMIM:614609, 8/12); Coffin-Siris syndrome (ORPHA:1465, frequent)
- SMARCAL1: Schimke immuno-osseous dysplasia (ORPHA:1830, frequent); Schimke immuno-osseous dysplasia (OMIM:242900, 16/27)
- SMARCB1: intellectual disability, autosomal dominant 15 (OMIM:614608, 3/4); Coffin-Siris syndrome (ORPHA:1465, frequent)
- SMARCC2: Coffin-Siris syndrome (ORPHA:1465, frequent)
- SMARCD1: Coffin-Siris syndrome (ORPHA:1465, frequent)
- SMARCE1: Coffin-Siris syndrome 5 (OMIM:616938); Coffin-Siris syndrome (ORPHA:1465, frequent)
- SON: ZTTK syndrome (ORPHA:500150, occasional)
- SOX11: Coffin-Siris syndrome (ORPHA:1465, frequent)
- SOX4: Coffin-Siris syndrome (ORPHA:1465, frequent)
- SPI1: Autosomal non-syndromic agammaglobulinemia (ORPHA:33110, very frequent)
- SPINK5: Netherton syndrome (OMIM:256500, 6/15); Netherton syndrome (ORPHA:634, very frequent)
- SPTBN1: developmental delay, impaired speech, and behavioral abnormalities (OMIM:619475, 1/29)
- SRP54: Shwachman-Diamond syndrome 1 (OMIM:260400)
- STAR (steroidogenic acute regulatory protein): Familial glucocorticoid deficiency (ORPHA:361, frequent)
- STAT1: autoimmune enteropathy and endocrinopathy - susceptibility to chronic infections syndrome (OMIM:614162, 1/5); STAT1-related autoimmune enteropathy and endocrinopathy-susceptibility to chronic infections syndrome (ORPHA:391487, frequent)
- STAT3: Autosomal dominant hyper-IgE syndrome due to STAT3 deficiency (ORPHA:2314, very frequent)
- STAT4: disabling pansclerotic morphea of childhood (OMIM:620443, 2/4)
- STAT5B: growth hormone insensitivity syndrome with immune dysregulation 2, autosomal dominant (OMIM:618985, 1/3)
- STIM1: combined immunodeficiency due to STIM1 deficiency (OMIM:612783, 3/3)
- STING1: STING-associated vasculopathy with onset in infancy (OMIM:615934, 6/6)
- SULT2B1: Lamellar ichthyosis (ORPHA:313, occasional)
- SYK: immunodeficiency 82 with systemic inflammation (OMIM:619381, 2/6)
- TARS1 (threonyl-tRNA synthetase 1): Trichothiodystrophy (ORPHA:33364, occasional)
- TBX1: DiGeorge syndrome (OMIM:188400); velocardiofacial syndrome (OMIM:192430)
- TCF3: agammaglobulinemia 8, autosomal dominant (OMIM:616941, 4/4); Autosomal non-syndromic agammaglobulinemia (ORPHA:33110, very frequent); agammaglobulinemia 8b, autosomal recessive (OMIM:619824, 1/2)
- TERC: Idiopathic aplastic anemia (ORPHA:88, occasional)
- TERT (telomerase reverse transcriptase): Idiopathic aplastic anemia (ORPHA:88, occasional)
- TF: Congenital atransferrinemia (ORPHA:1195, frequent)
- TGM1: Lamellar ichthyosis (ORPHA:313, occasional)
- TLR8: immunodeficiency 98 with autoinflammation, X-linked (OMIM:301078)
- TOP2B: B-cell immunodeficiency, distal limb anomalies, and urogenital malformations (OMIM:609296, 1/1)
- TOP3A: microcephaly, growth restriction, and increased sister chromatid exchange 2 (OMIM:618097, 3/6)
- TRAF3IP2: Chronic mucocutaneous candidiasis (ORPHA:1334, very frequent)
- TRAF7: cardiac, facial, and digital anomalies with developmental delay (OMIM:618164, 4/42)
- TRIO: intellectual developmental disorder, autosomal dominant 44, with microcephaly (OMIM:617061, 3/3); Micrognathia-recurrent infections-behavioral abnormalities-mild intellectual disability syndrome (ORPHA:476126, frequent)
- TRRAP: developmental delay with or without dysmorphic facies and autism (OMIM:618454, 3/24)
- TSEN15: Pontocerebellar hypoplasia type 2 (ORPHA:2524, frequent)
- TSEN2 (tRNA splicing endonuclease subunit 2): Pontocerebellar hypoplasia type 2 (ORPHA:2524, frequent)
- TSEN34: Pontocerebellar hypoplasia type 2 (ORPHA:2524, frequent)
- TSEN54: Pontocerebellar hypoplasia type 2 (ORPHA:2524, frequent)
- TXNRD2: Familial glucocorticoid deficiency (ORPHA:361, frequent)
- TYMS: digenic dyskeratosis congenita (OMIM:620040, 3/10)
- UBE3B (ubiquitin protein ligase E3B): oculocerebrofacial syndrome, Kaufman type (OMIM:244450, 3/4)
- UROC1: Urocanic aciduria (ORPHA:210128, very frequent)
- VIPAS39: Arthrogryposis-renal dysfunction-cholestasis syndrome (ORPHA:2697, frequent)
- VPS33B: Arthrogryposis-renal dysfunction-cholestasis syndrome (ORPHA:2697, frequent)
- VPS45 (vacuolar protein sorting 45 homolog): congenital neutropenia-myelofibrosis-nephromegaly syndrome (OMIM:615285, 7/7)
- VPS4A: cerebellar hypoplasia-intellectual disability-congenital microcephaly-dystonia-anemia-growth retardation syndrome (OMIM:619273, 1/5)
- WDR1: periodic fever, immunodeficiency, and thrombocytopenia syndrome (OMIM:150550, 6/6)
- WIPF1: Wiskott-Aldrich syndrome 2 (OMIM:614493, 1/1)
- XIAP: X-linked lymphoproliferative disease due to XIAP deficiency (ORPHA:538934, occasional); X-linked lymphoproliferative disease due to XIAP deficiency (OMIM:300635)
- YY1: Gabriele-de Vries syndrome (ORPHA:506358, occasional); Gabriele de Vries syndrome (OMIM:617557, 1/10)
- ZBTB24: immunodeficiency-centromeric instability-facial anomalies syndrome 2 (OMIM:614069)
- ZEB2: Mowat-Wilson syndrome due to a ZEB2 point mutation (ORPHA:261552, occasional); Mowat-Wilson syndrome due to monosomy 2q22 (ORPHA:261537, occasional)
- ZNF341: hyper-IgE recurrent infection syndrome 3, autosomal recessive (OMIM:618282)
- ZNF699: DEGCAGS syndrome (OMIM:619488, 3/13)

Genes in whose patients this phenotype was looked for and not seen (9):
- ARID2 : Coffin-Siris syndrome 6 (OMIM:617808, 0/1)
- BORCS8 : neurodegeneration, infantile-onset, with optic atrophy and brain abnormalities (OMIM:620987, 0/2)
- EPG5 : neurodevelopmental disorder with parkinsonism or other movement abnormalities (OMIM:621506, 0/7)
- IRF4 : immunodeficiency 131 (OMIM:621097, 0/1)
- LGI1 : developmental and epileptic encephalopathy 121 (OMIM:621475, 0/3)
- MAU2 : Cornelia de Lange syndrome 7 (OMIM:621570, 0/12)
- PLD4 : Systemic Lupus Erythematosus 18 (OMIM:621369, 0/1)
- RELA (RELA proto-oncogene, NF-kB subunit): autoinflammatory disease, familial, Behcet-like-3 (OMIM:618287, 0/4)
- SEL1L (SEL1L adaptor subunit of SYVN1 ubiquitin ligase): progressive ataxia absent speech neurodevelopmental disorder with poor growth and dysmorphic facies (OMIM:621067, 0/2)

Identifier: HP:0002719
Synonyms: Frequent infections; Frequent, severe infections; Increased frequency of infection; infections, recurrent; Predisposition to infections; Susceptibility to infection
Parent terms: is a Unusual infection
Child terms with annotated genes: Recurrent urinary tract infections (170); Recurrent otitis media (242); Recurrent respiratory infections (692); Recurrent bacterial infections (225); Recurrent abscess formation (23); Recurrent fungal infections (110); Recurrent viral infections (61); Recurrent infection of the gastrointestinal tract (41); Recurrent protozoan infections (5); Recurrent opportunistic infections (10); Recurrent infections in infancy and early childhood (1); Recurrent tonsillitis (17); Recurrent gingivitis (2); Recurrent ear infections (23)
